Curated Gene Ontology annotations of one organism
Evidence codes: EXP inferred from experiment; IC inferred by curator; IDA direct assay; IMP mutant phenotype; IPI physical interaction; ISS sequence or structural similarity

D-galacturonate catabolic process (biological process, GO:0019698)
- lgd1 (L-galactonate dehydratase): involved in, IDA PMID:16879654
- gar1 (D-galacturonate reductase): involved in, IDA PMID:16101307
- lga1 (L-threo-3-deoxy-hexylosonate aldolase): involved in, IDA PMID:17609199

D-xylose catabolic process (biological process, GO:0042843)
- lad1 (L-arabinitol 4-dehydrogenase): involved in, IMP PMID:14555469

arabinose catabolic process (biological process, GO:0019568)
- lad1: involved in, IMP PMID:15128296

cellulose catabolic process (biological process, GO:0030245)
- cel61a (AA9 family lytic polysaccharide monooxygenase cel61A): involved in, IDA PMID:9370370

galactose catabolic process (biological process, GO:0019388)
- lad1: involved in, IMP PMID:15128296

polysaccharide catabolic process (biological process, GO:0000272)
- gls93 (Exo-beta-D-glucosaminidase): involved in, IDA PMID:16349528

positive regulation of DNA-templated transcription (biological process, GO:0045893)
- ace2 (Transcription factor ACEII): involved in, IDA PMID:11304525

cytoplasm (cellular component, GO:0005737)
- pgk1 (Phosphoglycerate kinase): located in, ISS

extracellular region (cellular component, GO:0005576)
- cel61a: located in, IDA PMID:9370370
- hfb2 (Class II hydrophobin 2): located in, EXP PMID:9346297
- gls93: located in, IDA PMID:16349528
- hfb1 (Class II hydrophobin 1): located in, EXP PMID:8631337; located in, EXP PMID:11693908

mitochondrion (cellular component, GO:0005739)
- pgk1: located in, ISS

nucleus (cellular component, GO:0005634)
- ace2: located in, IC PMID:11304525

spore wall (cellular component, GO:0031160)
- hfb2: located in, EXP PMID:9346297

ATP hydrolysis activity (molecular function, GO:0016887)
- act (Actin): enables, ISS

D-xylulose reductase activity (molecular function, GO:0046526)
- xdh1 (L-arabinitol 4-dehydrogenase): enables, IDA PMID:14555469

DNA-binding transcription factor activity (molecular function, GO:0003700)
- ace2: enables, IDA PMID:11304525

L-arabinitol 4-dehydrogenase activity (molecular function, GO:0050019)
- lad1: enables, IDA PMID:11514550

UDP-glucose:hexose-1-phosphate uridylyltransferase activity (molecular function, GO:0008108)
- gal7 (Galactose-1-phosphate uridylyltransferase): enables, ISS

acetylesterase activity (molecular function, GO:0008126)
- aes1 (Acetylesterase): enables, EXP PMID:18978092; enables, EXP PMID:24140638

aldehyde-lyase activity (molecular function, GO:0016832)
- lga1: enables, IDA PMID:17609199

alpha-galactosidase activity (molecular function, GO:0004557)
- agl1 (Alpha-galactosidase): enables, IDA PMID:8797842
- agl3 (Alpha-galactosidase 3): enables, IDA PMID:8797842
- agl2 (Alpha-galactosidase 2): enables, IDA PMID:8797842

beta-glucosidase activity (molecular function, GO:0008422)
- bgl2 (beta-glucosidase): enables, IDA PMID:12200312

carbonate dehydratase activity (molecular function, GO:0004089)
- lgd1: enables, IDA PMID:16879654

cellulase activity (molecular function, GO:0008810)
- cel61a: enables, IDA PMID:9370370
- egl2 (Endoglucanase EG-II): enables, EXP PMID:3356188; enables, EXP PMID:3384334

exo-1,4-beta-D-glucosaminidase activity (molecular function, GO:0052761)
- gls93: enables, EXP PMID:16349528; enables, EXP PMID:16636831

hydrolase activity, hydrolyzing O-glycosyl compounds (molecular function, GO:0004553)
- gls93: enables, IDA PMID:16349528

identical protein binding (molecular function, GO:0042802)
- cbh2 (Exoglucanase 2): enables, IPI with UniProtKB:P07987 PMID:23137336

oxidoreductase activity, acting on the CH-OH group of donors, NAD or NADP as acceptor (molecular function, GO:0016616)
- gar1: enables, IDA PMID:16101307

phosphoglycerate kinase activity (molecular function, GO:0004618)
- pgk1: enables, ISS

Organism: Trichoderma reesei
